microRNA set: TMEM239
Species: Homo sapiens
Database: miEAA, miRTarBase mature

microRNAs (90):
hsa-miR-450a-1-3p hsa-miR-541-3p hsa-miR-6861-3p hsa-miR-3690 hsa-miR-3183 hsa-miR-383-3p hsa-miR-6799-5p hsa-miR-6769a-5p hsa-miR-205-5p hsa-miR-30c-1-3p hsa-miR-4793-3p hsa-miR-25-3p hsa-miR-3913-5p hsa-miR-7851-3p hsa-miR-4768-3p hsa-miR-149-3p hsa-miR-6893-5p hsa-miR-492 hsa-miR-6769b-5p hsa-miR-654-5p hsa-miR-1273h-5p hsa-miR-7106-5p hsa-miR-7703 hsa-miR-30b-3p hsa-miR-4284
hsa-miR-483-3p hsa-miR-6867-3p hsa-miR-92a-2-5p hsa-miR-3689d hsa-miR-92a-3p hsa-miR-3122 hsa-miR-302f hsa-miR-3689b-3p hsa-miR-6880-5p hsa-miR-6780a-5p hsa-miR-940 hsa-miR-767-5p hsa-miR-335-5p hsa-miR-4685-3p hsa-miR-4723-3p hsa-miR-1827 hsa-miR-3661 hsa-miR-5186 hsa-miR-5088-3p hsa-miR-4649-3p hsa-miR-6788-5p hsa-miR-6845-3p hsa-miR-4287 hsa-miR-6134 hsa-miR-4776-5p
hsa-miR-6849-3p hsa-miR-4722-5p hsa-miR-7160-3p hsa-miR-887-5p hsa-miR-3689c hsa-miR-6851-5p hsa-miR-6720-5p hsa-miR-3116 hsa-miR-500a-3p hsa-miR-6769b-3p hsa-miR-219b-3p hsa-miR-92b-3p hsa-miR-4537 hsa-miR-6883-5p hsa-miR-7111-3p hsa-miR-6808-5p hsa-miR-5699-5p hsa-miR-659-5p hsa-miR-631 hsa-miR-7110-3p hsa-miR-4535 hsa-miR-7113-3p hsa-miR-7977 hsa-miR-4728-5p hsa-miR-6779-5p
hsa-miR-766-3p hsa-miR-367-3p hsa-miR-30c-2-3p hsa-miR-3689a-3p hsa-miR-4638-3p hsa-miR-6512-3p hsa-miR-24-3p hsa-miR-6513-5p hsa-miR-3975 hsa-miR-6785-5p hsa-miR-874-5p hsa-miR-363-3p hsa-miR-508-5p hsa-miR-32-5p hsa-miR-3192-5p
